MP_OSTEOPOROSIS
Mus musculus, MSigDB 2026.2.Mm, Mammalian Phenotype Ontology

reduction in bone mass or atrophy of skeletal tissue; may lead to skeletal fragility

Exact source: MP:0000066

Members (50):
Atp6v1h, Hells, Pls3, Ciita, Atr, Lrp6, Pthlh, Zdhhc13, Terc, Fhl2, Ncoa1, Id1, Inpp4b, Tob2, Ifngr1, Arl6ip5, Mmp14, Cthrc1, Slc26a2, Efemp1, Hfe, Tnfrsf11b, Ercc2, Zap70, Slc39a14,
Bmal1, Enpp1, Kl, Lrp5, Ppib, Polg, Ly6a, Rassf2, Arhgap1, Eif2ak3, Gnptab, Mchr1, Akr1a1, Csf1, Lmna, Crtap, Cnot3, Gas5, Thrb, Il6st, Itgb2, Bgn, Col1a1, Itln1, Iapp
